MHC protein binding
Gallus gallus, Gene Ontology annotations

Binding to a major histocompatibility complex molecule; a set of molecules displayed on cell surfaces that are responsible for lymphocyte recognition and antigen presentation.

Identifier: GO:0042287
Synonyms: major histocompatibility complex binding
Parent terms: is a signaling receptor binding
Child terms with annotated genes: MHC class Ib protein binding (2); MHC class I protein binding (4); MHC class II protein binding (4)
Aspect: molecular function
Evidence codes: IBA biological aspect of ancestor; IEA electronic annotation

Genes annotated directly (2):
- MARCHF8 (membrane associated ring-CH-type finger 8): enables, IBA
- TAP2 (transporter 2, ATP binding cassette subfamily B member, MHCB region): enables, IEA

Further genes annotated to more specific terms (9):
- ATP5B (ATP synthase, H+ transporting, mitochondrial F1 complex, beta polypeptide)
- CD244 (CD244 molecule)
- CD74 (CD74 molecule)
- CD81 (CD81 molecule)
- CD8B (CD8B molecule)
- LAG3 (lymphocyte activating 3)
- MFSD6 (major facilitator superfamily domain containing 6)
- MIF (macrophage migration inhibitory factor)
- TAP1 (transporter 1, ATP binding cassette subfamily B member, MHCB region)
